Organism: Danio rerio
Source: Alliance of Genome Resources disease annotations
Further genes annotated only to more specific terms: 416
Evidence codes: IEA electronic annotation

Associated genes (20):
- nos2b (nitric oxide synthase 2b, inducible): implicated via orthology, IEA based on Nos2 (Rno)
- mbl2 (mannose binding lectin 2): implicated via orthology, IEA based on MBL2 (Hsa)
- f2rl1.2 (F2R like trypsin receptor 1, tandem duplicate 2): implicated via orthology, IEA based on F2RL1 (Hsa)
- mhc2dbb (major histocompatibility complex class II DBB gene): implicated via orthology, IEA based on HLA-DQB1 (Hsa)
- il13 (interleukin 13): implicated via orthology, IEA based on IL13 (Hsa)
- mhc2dcb (major histocompatibility complex class II DCB gene): implicated via orthology, IEA based on HLA-DQB1 (Hsa)
- mhc2d8.45b1 (major histocompatibility complex class II d8.45b1): implicated via orthology, IEA based on HLA-DQB1 (Hsa)
- hbl4 (hexose-binding lectin 4): implicated via orthology, IEA based on MBL2 (Hsa)
- mhc2dab (major histocompatibility complex class II DAB gene): implicated via orthology, IEA based on HLA-DQB1 (Hsa)
- hbl1 (hexose-binding lectin 1): implicated via orthology, IEA based on MBL2 (Hsa)
- nos2a (nitric oxide synthase 2a, inducible): implicated via orthology, IEA based on Nos2 (Rno)
- il17a/f1 (interleukin 17a/f1): marker via orthology, IEA based on IL17A (Hsa)
- dennd1b (DENN domain containing 1B): implicated via orthology, IEA based on DENND1B (Hsa)
- f2rl1.1 (F2R like trypsin receptor 1, tandem duplicate 1): implicated via orthology, IEA based on F2RL1 (Hsa)
- cysltr1 (cysteinyl leukotriene receptor 1): implicated via orthology, IEA based on CYSLTR1 (Hsa)
- tlr4ba (toll-like receptor 4b, duplicate a): implicated via orthology, IEA based on TLR4 (Hsa)
- mhc2dgb (major histocompatibility complex class II DGB gene): implicated via orthology, IEA based on HLA-DQB1 (Hsa)
- il17a/f3 (interleukin 17a/f3): marker via orthology, IEA based on IL17A (Hsa)
- irak4 (interleukin 1 receptor associated kinase 4): implicated via orthology, IEA based on IRAK4 (Hsa)
- hbl2 (hexose-binding lectin 2): implicated via orthology, IEA based on MBL2 (Hsa)

Disease: respiratory allergy
An allergic disease that is located in the respiratory tract.
Identifier: DOID:0060496
Synonyms: airway allergy; airway hyper responsiveness; respiratory hypersensitivities; respiratory hypersensitivity
Parent terms: is a respiratory system disease; is a Immediate Hypersensitivity
Child terms with annotated genes: berylliosis (6); allergic bronchopulmonary aspergillosis (13); asthma (412); allergic rhinitis (114); extrinsic allergic alveolitis (22); allergic asthma (50)
